enzyme inhibitor activity
Homo sapiens, Gene Ontology annotations

A molecular function regulator that reduces a catalytic activity.

Identifier: GO:0004857
Parent terms: is a enzyme regulator activity; is a molecular function inhibitor activity
Child terms with annotated genes: GTPase inhibitor activity (13); ornithine decarboxylase inhibitor activity (3); telomerase inhibitor activity (7); cyclase inhibitor activity (6); kinase inhibitor activity (98); phosphatase inhibitor activity (50); peptidase inhibitor activity (172); peroxidase inhibitor activity (3); nitric-oxide synthase inhibitor activity (4); histone deacetylase inhibitor activity (2); lipase inhibitor activity (18); ligase inhibitor activity (1); ubiquitin-protein transferase inhibitor activity (18); nuclease inhibitor activity (6); RNA polymerase inhibitor activity (9); L-lactate dehydrogenase inhibitor activity (1); histone methyltransferase inhibitor activity (1)
Aspect: molecular function
Further genes annotated only to more specific terms: 392
Evidence codes: IBA biological aspect of ancestor; IC inferred by curator; IDA direct assay; IEA electronic annotation; IMP mutant phenotype; IPI physical interaction; ISS sequence or structural similarity; NAS non-traceable author statement; TAS traceable author statement

Genes annotated directly (44):
- GMPPA (GDP-mannose pyrophosphorylase A): enables, IDA (has input GMPPB) PMID:33986552
- COXFA4L2 (cytochrome c oxidase hypoxia associated subunit FA4L2): enables, IDA (part of cellular response to hypoxia; occurs in mitochondrion; has input respiratory chain complex I) PMID:22100406; ISS (part of negative regulation of reactive oxygen species biosynthetic process; occurs in dendritic cell; occurs in mitochondrion; has input respiratory chain complex I)
- CABP1 (calcium binding protein 1): enables, TAS PMID:9920909
- PHPT1 (phosphohistidine phosphatase 1): enables, IDA (has input ACLY) PMID:18656514
- UGT1A1 (UDP glucuronosyltransferase family 1 member A1): enables, IDA PMID:19996319; IBA; ISS (part of negative regulation of fatty acid metabolic process) PMID:20610558
- PPP1R12A (protein phosphatase 1 regulatory subunit 12A): enables, IDA PMID:19245366; IBA
- FLCN (folliculin): enables, IDA (part of negative regulation of glycolytic process; has input LDHA) PMID:34381247
- PDE6G (phosphodiesterase 6G): enables, TAS PMID:7828894; ISS
- IFIT1 (interferon induced protein with tetratricopeptide repeats 1): enables, IDA (has input UniProtKB:P06789; part of negative regulation of viral genome replication) PMID:19008854
- SUMF2 (sulfatase modifying factor 2): enables, TAS
- PDE6H (phosphodiesterase 6H): enables, TAS PMID:8786098; ISS
- PLN (phospholamban): enables, ISS PMID:12032137
- TMX1 (thioredoxin related transmembrane protein 1): enables, IDA (has input TMEM68) PMID:37648867
- UGT1A10 (UDP glucuronosyltransferase family 1 member A10): enables, IBA; ISS (part of negative regulation of fatty acid metabolic process) PMID:20610558
- ARRB1 (arrestin beta 1): enables, TAS PMID:2163110
- CLSTN3 (calsyntenin 3): enables, ISS
- EGLN1 (egl-9 family hypoxia inducible factor 1): enables, ISS
- BSN (bassoon presynaptic cytomatrix protein): enables, ISS
- DTX3L (deltex E3 ubiquitin ligase 3L): enables, IMP PMID:24790097
- UGT1A7 (UDP glucuronosyltransferase family 1 member A7): enables, IDA PMID:19996319; IDA (has input UGT1A8; part of negative regulation of fatty acid metabolic process) PMID:20610558; IBA
- SNCA (synuclein alpha): enables, IDA (has input TH) PMID:11943812
- UGT1A4 (UDP glucuronosyltransferase family 1 member A4): enables, IBA; ISS (part of negative regulation of fatty acid metabolic process) PMID:20610558
- CSN2 (casein beta): enables, TAS PMID:2387396
- UGT1A8 (UDP glucuronosyltransferase family 1 member A8): enables, IDA PMID:19996319; IDA (has input UGT1A7; part of negative regulation of fatty acid metabolic process) PMID:20610558; IBA
- PRPSAP2 (phosphoribosyl pyrophosphate synthetase associated protein 2): enables, TAS PMID:9545573
- DYNLL1 (dynein light chain LC8-type 1): enables, IDA (has input MRE11; part of negative regulation of DNA strand resection involved in replication fork processing) PMID:30464262; IDA (has input MRE11; part of negative regulation of DNA strand resection involved in replication fork processing) PMID:37696958; IEA
- SLN (sarcolipin): enables, ISS PMID:12032137
- ETFRF1 (electron transfer flavoprotein regulatory factor 1): enables, IDA (has input ETFA) PMID:27499296
- APBA3 (amyloid beta precursor protein binding family A member 3): enables, IDA PMID:19726677
- MAPT (microtubule associated protein tau): enables, IDA (has input HDAC6; occurs in hippocampal neuron; part of regulation of microtubule-based movement; occurs in cerebral cortex neuron; has input HDAC6) PMID:19457097; IBA
- CCAR2 (cell cycle and apoptosis regulator 2): enables, IDA PMID:18235501; IDA PMID:18235502; IMP PMID:19218236; IEA
- RD3 (RD3 regulator of GUCY2D): enables, IC (has input GUCY2F) PMID:21928830; IMP (has input GUCY2D) PMID:30559291
- UGT1A9 (UDP glucuronosyltransferase family 1 member A9): enables, IDA (has input UGT1A8; part of negative regulation of fatty acid metabolic process) PMID:20610558; IBA
- UGT1A3 (UDP glucuronosyltransferase family 1 member A3): enables, IBA; ISS (part of negative regulation of fatty acid metabolic process) PMID:20610558
- MAPK7 (mitogen-activated protein kinase 7): enables, NAS (has input PDE4D) PMID:16177794
- ATP5IF1 (ATP synthase inhibitory factor subunit 1): enables, TAS PMID:10664857
- ECSIT (ECSIT signaling integrator): enables, IDA (has input ACAD9) PMID:33320993; IDA (has input ACAD9) PMID:34646991; IPI with ACAD9 PMID:38086790
- PARP9 (poly(ADP-ribose) polymerase family member 9): enables, IDA PMID:27796300
- PRPSAP1 (phosphoribosyl pyrophosphate synthetase associated protein 1): enables, TAS PMID:8132556
- C1QBP (complement C1q binding protein): enables, IDA (has input MRE11; part of negative regulation of double-strand break repair via homologous recombination) PMID:31353207
- TXNIP (thioredoxin interacting protein): enables, IDA PMID:17603038; IBA; IEA
- GCHFR (GTP cyclohydrolase I feedback regulator): enables, IBA; IEA
- HSPBP1 (HSPA (Hsp70) binding protein 1): enables, TAS PMID:9830037
- UGT1A6 (UDP glucuronosyltransferase family 1 member A6): enables, IBA; ISS (part of negative regulation of fatty acid metabolic process) PMID:20610558

Genes annotated directly: enables, IEA (7):
CRIM1, SPRY2, WDTC1, FRY, PTP4A2, A2M, SIRT1

Genes annotated directly: enables, IBA (5):
- PPP1R12B (protein phosphatase 1 regulatory subunit 12B)
- PPP1R12C (protein phosphatase 1 regulatory subunit 12C)
- PPP1R16A (protein phosphatase 1 regulatory subunit 16A)
- PPP1R16B (protein phosphatase 1 regulatory subunit 16B)
- UGT1A5 (UDP glucuronosyltransferase family 1 member A5)

Genes annotated directly: enables, ISS; IEA (7):
- ANGPTL3 (angiopoietin like 3)
- ANGPTL4 (angiopoietin like 4)
- KDM5A (lysine demethylase 5A)
- MRLN (myoregulin)
- NOTCH1 (notch receptor 1)
- PPIF (peptidylprolyl isomerase F)
- SCG5 (secretogranin V)

Complexes and other annotated entities (3):
- Cyclin B1-CDK1 complex: enables, IDA (has input MTHFR; happens during G2/M transition of mitotic cell cycle) PMID:24769206
- Inhibitor of acetyltransferases complex: enables, NAS PMID:28472990
- Mitotic Checkpoint Complex: enables, IDA PMID:11535616
